STK35 (Homo sapiens): relations recorded in MSigDB transcription factor motif sets

STK35 has its expression controlled by ATF2; E2F1; E2F4; FOXF2; FOXO1; GABPA; GABPB2; GTF2A1; GTF2A2; HLF; NFIL3; NR3C1; PGR; RB1; SPZ1; TCF3; TFDP1; TFDP2; ZEB1; ZIC3.